OR51M1 (Homo sapiens): relations recorded in curated interaction databases

OR51M1 interacts with HDLBP (IntAct/BioGRID) [PMID 30021884].